# putrescine transport

Organism: Mus musculus
Source: Gene Ontology annotations
Aspect: biological process
Evidence codes: IEA electronic annotation; ISO sequence orthology; ISS sequence or structural similarity

The directed movement of putrescine into, out of or within a cell, or between cells, by means of some agent such as a transporter or pore. Putrescine is 1,4-diaminobutane, the polyamine formed by decarboxylation of ornithine and the metabolic precursor of spermidine and spermine.

Genes annotated directly (3):
- Slc22a1 (solute carrier family 22 (organic cation transporter), member 1): involved in, ISS; IEA; ISO
- Slc47a1 (solute carrier family 47, member 1): involved in, ISS; IEA
- Slc22a2 (solute carrier family 22 (organic cation transporter), member 2): involved in, ISS; IEA; ISO

Genes annotated directly: involved in, IEA (4):
Slc45a4, Slc47a2, Atp13a3, Atp13a4

Identifier: GO:0015847
Parent terms: is a polyamine transport
